Organism: Homo sapiens
Source: ChEA3 tissue library, hematopoietic
Content: genes co-expressed with the factor in samples of this tissue

Co-expressed genes (300):
RP11-540B6.2, VSIG10L, ZNF564, ATG4A, AC096921.2, DNAL4, NBEAP3, KAT8, GLULP5, RP11-395G17.1, OXGR1, PTRH2, GCNT1, CTTN, TUBB3P1, SLC2A3, STMN4, ENKUR, ELL2P1, HS3ST3A1, GJB7, ABHD13, UBE2O, RANBP6, KLF10,
PURB, FIGN, NBPF12, RP11-1180F24.3, ZNF608, RPS7P13, SEL1L, SLC12A7, ISCA1P2, CROT, SLC68A1, AMY1B, C5orf34, AMY1A, RP4-758J24.4, RP1-228P16.7, STMN3, CACNB1, DYDC2, RP11-601I15.1, DDX6P2, KLF9, LRRC4C, BRAP, RP11-112N19.1,
ISCA1P1, RP11-744K17.8, FAM76A, PCNX3, TAT, DNAJC21, AC107982.4, PRPF31, SLCO1B3, RP1-302G2.5, BTF3P14, DENND6B, RP11-1264N5.1, TECR, CGA, MRPS18CP6, POC1A, RP4-725G10.3, AC073610.5, CCNL2, ING5, RP11-15H20.8, CCDC167, ZNF726, BNIP2,
PCBD2, TRIM54, VPS8, MAPK6P4, GBE1, CDK3, SDCBPP3, TBC1D25, PLB1, TP53BP1, SURF2, BCL10, MPP4, HMGB3P14, DDX42, RP5-1021I20.4, RPL23AP22, ARSL, ETV4, RGPD6, SPATA32, SPMIP8, ZNF136, ARRDC3, TLNRD1,
FKBP9, RGPD5, MEX3B, OLFM3, SRP68P1, NAA30, TSPAN17, CHCHD4P4, RP11-747H7.1, NDUFB1P1, MYL6P3, CCT7P1, C16orf82, ATP6AP2, RP11-963H1.1, RPS12P2, KRABD2, PLPP1, PPP1R35, LRRC7, RPS12P21, DUXAP9, AC097463.1, TVP23B, RP11-730G20.2,
SPG21, MTMR7, TRIAP1, YWHAZP3, CDK5RAP3, AC092578.1, ESCO1, PIGK, KRT8P15, ADAMTS9, HNF1A, PTK7, PDE6D, AMOT, LZTS1, RCC2, SERPING1, WDFY2, POM121, NBPF1, GOLGA2P6, PIK3C2B, MAPK6, NBL1, RP11-263C24.3,
PRR13P3, HOXB4, RP11-110I1.5, RP11-315D16.2, FAM110B, RP11-1195F20.7, KRTAP5-4, CHD5, BCL2L12, NBPF4, RP11-460N11.2, GRIA1, GSE1, PSMB4, CCDC60, SAT1, EIF2S3, KB-1396H2.2, RP11-183C12.1, TBC1D22A, KRI1, MEX3A, KCNMB2, RP11-129O7.2, KCNK12,
NFIA, YWHAEP4, ZNF711, RWDD3, CCDC12, BRDTP1, AC245100.1, CYCSP49, ANKRD53, MTCO1P48, TARDBP, HCG4, NBPF3, KIF26B, HSPA8P15, L1CAM, NEFM, NRCAM, CELF6, MYCN, ACSM6, TBX3, NEFL, CNTFR, INA,
EXOSC1, RGS5, FAM163B, PHYHIPL, EIF4BP8, STMN2, GAP43, ZNF72BP, RP5-1057J7.1, MAB21L1, HAND2, ZNF355P, PTCHD3P2, CPLX2, MAB21L2, MARCHF11, MAP2, SSB, SNAP91, SLU7, TFAP2B, TAGLN3, LGR5, TRIM8, MT1XP1,
HRH3, NOP14, IPO11, TMEM208, PHF21B, YBX1P4, AL022397.1, RNPC3, RP11-401E9.3, HMX1, CH17-140K24.5, LSR, KIF5C, SPATA8, SOCS5, PCDHA8, ZNF287, ELAVL4, AADAT, ZBTB21, SHC3, SLC18A3, MTX2, PHOX2A, TRIM67,
AC105402.2, FAR2, SYCE1, MPV17, IQSEC2, DPYSL4, RP11-3D23.1, TH, HOXC5, ZIC3, ATP6V0E1P1, DCHS1, RPL37AP8, ADAMTS19, HTRA3, IMPA1, TMEM242, GAL3ST3, VIP, MED12, AC096664.1, TPBGL, RET, NSG2, RPL21P121,
SYN2, ADAM23, PRSS12, CDK5R2, MLLT3, HNRNPA0, FAM167A, SLA, ARMC7, SFRP1, CHGA, HNRNPA1P4, BTBD18, RPL39P34, PRPH, DDC, AC009336.19, DDX11L1, SYNPO2, ZNF71, ST8SIA2, TLX2, XPR1, ARHGEF17, ADNP2

Transcription factor: ZNF618 (zinc finger protein 618)
